# TE-10

Organism: Homo sapiens
Source: Harmonizome dataset Sanger Dependency Map Cancer Cell Line Proteomics
Set type: cell line
Association: gene-cell line associations by differential expression of genes across cell lines
Measurement: protein expression by mass spectrometry

cell line derived from Esophageal Squamous Cell Carcinoma Tumour (Cell Model Passports, SIDM00349)

Higher abundance (99):
- ABCC1 (ATP binding cassette subfamily C member 1 (ABCC1 blood group))
- ABCC5 (ATP binding cassette subfamily C member 5)
- ACADL (acyl-CoA dehydrogenase long chain)
- AKAP6 (A-kinase anchoring protein 6)
- ARHGAP21 (Rho GTPase activating protein 21)
- ARHGAP23 (Rho GTPase activating protein 23)
- ARK2N (arkadia (RNF111) N-terminal like PKA signaling regulator 2N)
- ARSA (arylsulfatase A)
- C19orf25 (chromosome 19 open reading frame 25)
- CALB2 (calbindin 2)
- CAPN7 (calpain 7)
- CBLB (Cbl proto-oncogene B)
- CCDC134 (coiled-coil domain containing 134)
- CCDC175 (coiled-coil domain containing 175)
- CCNK (cyclin K)
- CCNY (cyclin Y)
- CEP295NL (CEP295 N-terminal like)
- CHD1L (chromodomain helicase DNA binding protein 1 like)
- CHMP7 (charged multivesicular body protein 7)
- COL17A1 (collagen type XVII alpha 1 chain)
- CRELD2 (CRELD disulfide isomerase 2)
- CSNK1A1 (casein kinase 1 alpha 1)
- CTNNA2 (catenin alpha 2)
- CTNNB1 (catenin beta 1)
- CTNND1 (catenin delta 1)
- CTU2 (cytosolic thiouridylase subunit 2)
- DHCR7 (7-dehydrocholesterol reductase)
- DHRS2 (dehydrogenase/reductase 2)
- DHRS4 (dehydrogenase/reductase 4)
- DSG2 (desmoglein 2)
- DSP (desmoplakin)
- DST (dystonin)
- EIF2AK3 (eukaryotic translation initiation factor 2 alpha kinase 3)
- FAM107B (family with sequence similarity 107 member B)
- FANCI (FA complementation group I)
- FNBP4 (formin binding protein 4)
- FUT8 (fucosyltransferase 8)
- GNG8 (G protein subunit gamma 8)
- GPC4 (glypican 4)
- HACD3 (3-hydroxyacyl-CoA dehydratase 3)
- HAUS8 (HAUS augmin like complex subunit 8)
- HNRNPUL2 (heterogeneous nuclear ribonucleoprotein U like 2)
- IGF1R (insulin like growth factor 1 receptor)
- IGSF1 (immunoglobulin superfamily member 1)
- IL1RAP (interleukin 1 receptor accessory protein)
- INA (internexin neuronal intermediate filament protein alpha)
- INPPL1 (inositol polyphosphate phosphatase like 1)
- INTS3 (integrator complex subunit 3)
- IRS2 (insulin receptor substrate 2)
- JAGN1 (jagunal vesicle mediated transporter 1)
- KDM1B (lysine demethylase 1B)
- KIAA1217 (KIAA1217)
- KRT14 (keratin 14)
- KRT17 (keratin 17)
- KRT5 (keratin 5)
- KRT6A (keratin 6A)
- KRT80 (keratin 80)
- LAMC2 (laminin subunit gamma 2)
- LCLAT1 (lysocardiolipin acyltransferase 1)
- LGMN (legumain)
- MAN2C1 (mannosidase alpha class 2C member 1)
- MMS19 (MMS19 cytosolic iron-sulfur assembly component)
- MTPAP (mitochondrial poly(A) polymerase)
- MTR (5-methyltetrahydrofolate-homocysteine methyltransferase)
- NKRF (NFKB repressing factor)
- NUMA1 (nuclear mitotic apparatus protein 1)
- NUMB (NUMB endocytic adaptor protein)
- NUP214 (nucleoporin 214)
- OCRL (OCRL inositol polyphosphate-5-phosphatase)
- PABPN1 (poly(A) binding protein nuclear 1)
- PARD3 (par-3 family cell polarity regulator)
- PARVB (parvin beta)
- PCBP3 (poly(rC) binding protein 3)
- PGRMC1 (progesterone receptor membrane component 1)
- PLXNB2 (plexin B2)
- POSTN (periostin)
- PPP1R10 (protein phosphatase 1 regulatory subunit 10)
- PRKAB1 (protein kinase AMP-activated non-catalytic subunit beta 1)
- RAB18 (RAB18, member RAS oncogene family)
- RAI1 (retinoic acid induced 1)
- RARS2 (arginyl-tRNA synthetase 2, mitochondrial)
- RDH11 (retinol dehydrogenase 11)
- RPUSD3 (RNA pseudouridine synthase D3)
- RREB1 (ras responsive element binding protein 1)
- SENP1 (SUMO specific peptidase 1)
- SIPA1 (signal-induced proliferation-associated 1)
- SLC25A5 (solute carrier family 25 member 5)
- SUN2 (Sad1 and UNC84 domain containing 2)
- SVIL (supervillin)
- SYNE2 (spectrin repeat containing nuclear envelope protein 2)
- TBC1D15 (TBC1 domain family member 15)
- TMEM9 (transmembrane protein 9)
- TOM1L2 (target of myb1 like 2 membrane trafficking protein)
- URI1 (URI1 prefoldin like chaperone)
- VAMP5 (vesicle associated membrane protein 5)
- VPS41 (VPS41 subunit of HOPS complex)
- WSCD1 (WSC domain sialate O sulfotransferase 1)
- YRDC (yrdC N6-threonylcarbamoyltransferase domain containing)
- ZNF148 (zinc finger protein 148)

Lower abundance (99):
- AAGAB (alpha and gamma adaptin binding protein)
- ACAP2 (ArfGAP with coiled-coil, ankyrin repeat and PH domains 2)
- ACSS1 (acyl-CoA synthetase short chain family member 1)
- ACTA2 (actin alpha 2, smooth muscle)
- ANKFY1 (ankyrin repeat and FYVE domain containing 1)
- ANP32B (acidic nuclear phosphoprotein 32 family member B)
- ATP6V1C1 (ATPase H+ transporting V1 subunit C1)
- BZW1 (basic leucine zipper and W2 domains 1)
- CCT6B (chaperonin containing TCP1 subunit 6B)
- CD46 (CD46 molecule)
- CLGN (calmegin)
- CLPP (caseinolytic mitochondrial matrix peptidase proteolytic subunit)
- COPE (coat protein complex I subunit epsilon)
- CRK (CRK proto-oncogene, adaptor protein)
- CXorf38 (chromosome X open reading frame 38)
- DBI (diazepam binding inhibitor, acyl-CoA binding protein)
- DCAF8 (DDB1 and CUL4 associated factor 8)
- DNAJC21 (DnaJ heat shock protein family (Hsp40) member C21)
- DTYMK (deoxythymidylate kinase)
- DUSP23 (dual specificity phosphatase 23)
- EIF1 (eukaryotic translation initiation factor 1)
- EIF2S3 (eukaryotic translation initiation factor 2 subunit gamma)
- EXOSC7 (exosome component 7)
- FAM3A (FAM3 metabolism regulating signaling molecule A)
- FBXL20 (F-box and leucine rich repeat protein 20)
- FHOD1 (formin homology 2 domain containing 1)
- GOSR2 (golgi SNAP receptor complex member 2)
- HERPUD2 (HERPUD family member 2)
- HSP90AA4P (heat shock protein 90 alpha family class A member 4, pseudogene)
- IGKC (immunoglobulin kappa constant)
- IRF9 (interferon regulatory factor 9)
- IRGQ (immunity related GTPase Q)
- KATNA1 (katanin catalytic subunit A1)
- KCNH1 (potassium voltage-gated channel subfamily H member 1)
- LIG1 (DNA ligase 1)
- LRRK1 (leucine rich repeat kinase 1)
- LYPLA1 (lysophospholipase 1)
- MARS2 (methionyl-tRNA synthetase 2, mitochondrial)
- MCTS1 (MCTS1 re-initiation and release factor)
- MED20 (mediator complex subunit 20)
- MTMR1 (myotubularin related protein 1)
- NELFE (negative elongation factor complex member E)
- NIF3L1 (NGG1 interacting factor 3 like 1)
- NRBP1 (nuclear receptor binding protein 1)
- NUDCD1 (NudC domain containing 1)
- OLA1 (Obg like ATPase 1)
- PAFAH1B2 (platelet activating factor acetylhydrolase 1b catalytic subunit 2)
- PAPOLA (poly(A) polymerase alpha)
- PCF11 (PCF11 cleavage and polyadenylation factor subunit)
- PGM3 (phosphoglucomutase 3)
- PIN1 (peptidylprolyl cis/trans isomerase, NIMA-interacting 1)
- POLD2 (DNA polymerase delta 2, accessory subunit)
- PPP1R9A (protein phosphatase 1 regulatory subunit 9A)
- PRIM2 (DNA primase subunit 2)
- PSMD11 (proteasome 26S subunit, non-ATPase 11)
- PSMD7 (proteasome 26S subunit, non-ATPase 7)
- PTPRN2 (protein tyrosine phosphatase receptor type N2)
- RAB3GAP1 (RAB3 GTPase activating protein catalytic subunit 1)
- RAP1GDS1 (Rap1 GTPase-GDP dissociation stimulator 1)
- RBM5 (RNA binding motif protein 5)
- RFFL (ring finger and FYVE like domain containing E3 ubiquitin protein ligase)
- RGS10 (regulator of G protein signaling 10)
- RNASEH2B (ribonuclease H2 subunit B)
- ROMO1 (reactive oxygen species modulator 1)
- RPL18 (ribosomal protein L18)
- RPL35 (ribosomal protein L35)
- RPS13 (ribosomal protein S13)
- RPS14 (ribosomal protein S14)
- RPS15 (ribosomal protein S15)
- RPS17 (ribosomal protein S17)
- RPS18 (ribosomal protein S18)
- RPS19 (ribosomal protein S19)
- RPS25 (ribosomal protein S25)
- RPS26 (ribosomal protein S26)
- RPS3 (ribosomal protein S3)
- RPS3A (ribosomal protein S3A)
- RSL24D1 (ribosomal L24 domain containing 1)
- SAAL1 (serum amyloid A like 1)
- SAP30 (Sin3A associated protein 30)
- SAR1B (secretion associated Ras related GTPase 1B)
- SIGMAR1 (sigma receptor chaperone 1)
- SPRYD7 (SPRY domain containing 7)
- SUGT1 (SGT1 assembly cochaperone of MIS12 kinetochore complex)
- SYAP1 (synapse associated protein 1)
- SZRD1 (SUZ RNA binding domain containing 1)
- TBCD (tubulin folding cofactor D)
- THOP1 (thimet oligopeptidase 1)
- TP53RK (TP53 regulating kinase)
- TRIM28 (tripartite motif containing 28)
- TRMT6 (tRNA methyltransferase 6 non-catalytic subunit)
- TXNDC9 (thioredoxin domain containing 9)
- UBA3 (ubiquitin like modifier activating enzyme 3)
- UBAP2 (ubiquitin associated protein 2)
- UBLCP1 (ubiquitin like domain containing CTD phosphatase 1)
- UFC1 (ubiquitin-fold modifier conjugating enzyme 1)
- WASL (WASP like actin nucleation promoting factor)
- YTHDF2 (YTH N6-methyladenosine RNA binding protein F2)
- ZBTB33 (zinc finger and BTB domain containing 33)
- ZNF622 (zinc finger protein 622)

Link: https://cellmodelpassports.sanger.ac.uk/passports/SIDM00349
